Organism: Homo sapiens
Source: DGIdb

Targets (10):
- MDM2 (MDM2 proto-oncogene): DTC
- HPGD (15-hydroxyprostaglandin dehydrogenase): DTC
- CYP2D6 (cytochrome P450 family 2 subfamily D member 6 (gene/pseudogene)): DTC
- USP2 (ubiquitin specific peptidase 2): DTC
- HSD17B10 (hydroxysteroid 17-beta dehydrogenase 10): DTC
- MAPT (microtubule associated protein tau): DTC
- CYP2C19 (cytochrome P450 family 2 subfamily C member 19): DTC
- TP53 (tumor protein p53): DTC
- CYP2C9 (cytochrome P450 family 2 subfamily C member 9): DTC
- IDH1 (isocitrate dehydrogenase (NADP(+)) 1): DTC

Compound: MANGOSTIN
